Organism: Homo sapiens
Source: Enrichr library Cancer Cell Line Encyclopedia
Set type: genes highly expressed in a cancer cell line relative to other lines
Resource: https://portals.broadinstitute.org/ccle/home

Genes (191):
A2ML1 AAR2 ABCA12 ABCC11 ACAA1 ACTA1 ADORA2A ALDH3B2 ALDH4A1 ARFGEF2 ARFIP2 ATP6V0A4 ATP6V1B1 BCAS1 BLTP2 BMP7 C3orf70 C8orf76 CACNA1D CACNB1 CAMK2G CANT1 CAPN13 CAPS CASC3
CBX2 CDK12 CGA CLN3 CRACR2B CREB3L4 CSF1R CSTF1 CX3CR1 CYP4Z1 CYP4Z2P DERL1 DHRS2 DIO1 DLX3 DNAI1 DSCAM-AS1 EDN2 EFHD1 EFR3B ENDOU ERBB2 FAM110A FBLN2 FBXL20
GALNT17 GCC1 GDPD3 GFER GJA5 GORASP1 GOSR1 GPC5 GPRIN2 GRAMD2A GRB7 GRHL1 GRIK1-AS2 GSDMB HDAC11 HID1 HYAL1 IBA57 IGSF5 INHA INPP5J IPPK IVL KCNC4 KIAA1210
KRT24 KRT4 LMTK3 LOC100131096 LOC100505664 LOC100506358 LOC100506428 LOC100506497 LOC100506914 LYPD3 MAB21L4 MAGIX MB MED1 MED24 MGC27345 MIEN1 MMEL1 MRPL13 MRPS28 MSL1 MYLK3 N4BP3 NBN NCCRP1
NDRG3 NDST2 NDUFB9 NFYB NTAQ1 NUFIP2 OLAH OSGIN2 OTOR P2RY6 PAK6-AS1 PCP4 PDE8B PEX2 PGAP3 PGM5 PGM5-AS1 PLA2G2A PLEKHA8 POLDIP2 PP14571 PPFIA3 PPP1R37 PREX1 PRRT3
PRSS27 PSMD3 PWWP2B PXMP4 RHOB RHOV RIIAD1 RIPK3 RND1 RNF114 RPGRIP1 RSPO4 S100A8 SCGB2A2 SCIN SEMA3F SERHL2 SIGLEC6 SLC15A1 SLC1A6 SLC9A8 SOX13 SPATA2 SPDEF SPNS2
SPTSSB SRARP STARD3 SUSD2 SYT15 TDRD1 TFAP2C TGFB3 TGM1 TH TINCR TMEM165 TMEM63A TMEM79 TMPRSS13 TP53INP2 TPRN TRIL TRIM3 TRMT10A TRPM4 TRPS1 TRPV6 TTC21A TTC36
TTYH1 UBOX5 UBQLNL USP36 VGLL1 VSTM2L VTCN1 WIPF2 ZFYVE19 ZG16 ZHX1 ZHX1-C8orf76 ZNF704 ZNF750 ZNF800 ZSWIM1

Set: SKBR3 BREAST
